# malate-CoA ligase activity

Organism: Mus musculus
Source: Gene Ontology annotations
Aspect: molecular function
Evidence codes: IEA electronic annotation; ISO sequence orthology

Catalysis of the reaction: ATP + malate + CoA = ADP + phosphate + malyl-CoA.

Genes annotated directly (2):
- Sucla2 (succinate-Coenzyme A ligase, ADP-forming, beta subunit): enables, IEA; ISO
- Suclg1 (succinate-CoA ligase, GDP-forming, alpha subunit): enables, IEA; ISO

Identifier: GO:0050074
Parent terms: is a CoA-ligase activity
